Organism: Rattus norvegicus
Source: Rat Genome Database disease ontology annotations
Evidence codes: ISO sequence orthology

Genes annotated directly (10):
- Mrtfb (myocardin related transcription factor B): ISO from ClinVar PMID:25741868
- Col1a1 (collagen type I alpha 1 chain): ISO from ClinVar PMID:12362985
- Ccdc39 (coiled-coil domain 39 molecular ruler complex subunit): ISO from ClinVar PMID:16199547
- Ugp2 (UDP-glucose pyrophosphorylase 2): ISO from ClinVar PMID:25741868
- Selenon (selenoprotein N): ISO from ClinVar PMID:12192640
- Pus7 (pseudouridine synthase 7): ISO from ClinVar PMID:25741868
- Gdf15 (growth differentiation factor 15): ISO from ClinVar | susceptibility, ISO from OMIM
- Hexb (hexosaminidase subunit beta): ISO from ClinVar PMID:25741868
- Psmb9 (proteasome 20S subunit beta 9): ISO from ClinVar PMID:25741868
- Mvk (mevalonate kinase): ISO from ClinVar PMID:10369261

Disease: Hyperemesis Gravidarum
Intractable VOMITING that develops in early PREGNANCY and persists. This can lead to DEHYDRATION and WEIGHT LOSS.
Identifier: DOID:9007105
Synonyms: Pernicious Vomiting of Pregnancy; Pregnancy Pernicious Vomiting
Parent terms: is a Morning Sickness
